# hyperprolinemia type 1

Organism: Drosophila melanogaster
Source: Alliance of Genome Resources disease annotations
Evidence codes: IEA electronic annotation

A hyperprolinemia that has material basis in homozygous or compound heterozygous mutation in the proline dehydrogenase gene on chromosome 22q11.

Associated genes (1):
- slgA (sluggish A): implicated, CEA (Mi{Trojan-GAL4.0}slgA<MI06463-TG4.0>) PMID:38416643 | implicated via orthology, IEA based on PRODH (Hsa)

Identifier: DOID:0080542
Synonyms: HPI; Hyperprolinemia Type I; HYRPRO1; proline dehydrogenase deficiency; proline hydrogenase deficiency; proline oxidase deficiency
Parent terms: is a autosomal recessive disease; is a hyperprolinemia
